GO term: negative regulation of mast cell differentiation
Species: Gallus gallus
Database: Gene Ontology annotations
Description: Any process that decreases the rate, frequency or extent of mast cell differentiation, the process in which a relatively unspecialized myeloid precursor cell acquires the specialized features of a mast cell. A mast cell is a cell that is found in almost all tissues containing numerous basophilic granules and capable of releasing large amounts of histamine and heparin upon activation.
Identifier: GO:0060377
Parent terms: is a negative regulation of myeloid leukocyte differentiation; is a regulation of mast cell differentiation
Regulates: negatively regulates mast cell differentiation
Aspect: biological process
Evidence codes: IEA electronic annotation

Genes annotated directly (1):
- ZFPM1 (zinc finger protein, FOG family member 1): involved in, IEA
